# furosemide pharmacodynamics pathway

Organism: Homo sapiens
Source: Rat Genome Database Pathway Ontology annotations
Evidence codes: EXP inferred from experiment

The pathway of furosemide-target interaction and of the biochemical or physiological responses to drug. The drug blocks the luminal sodium-potassium-chloride symporter in the thick ascending limb of the loop of Henle. Furosemide is used in the treatment of hypertension and edema.  Genetic variations can cause differences in the response of the organism to the drug.

Genes annotated directly: EXP from SMPDB (34):
- SCNN1B (sodium channel epithelial 1 subunit beta)
- SCNN1D (sodium channel epithelial 1 subunit delta)
- ATP1A2 (ATPase Na+/K+ transporting subunit alpha 2)
- SLC14A2 (solute carrier family 14 member 2)
- ATP1B1 (ATPase Na+/K+ transporting subunit beta 1)
- SLC22A6 (solute carrier family 22 member 6)
- FXYD2 (FXYD domain containing ion transport regulator 2)
- SLC7A5 (solute carrier family 7 member 5)
- SLC1A1 (solute carrier family 1 member 1)
- SLC22A2 (solute carrier family 22 member 2)
- ATP1A1 (ATPase Na+/K+ transporting subunit alpha 1)
- SLC12A1 (solute carrier family 12 member 1)
- SLC12A6 (solute carrier family 12 member 6)
- SLC38A4 (solute carrier family 38 member 4)
- ATP1B3 (ATPase Na+/K+ transporting subunit beta 3)
- SLC3A2 (solute carrier family 3 member 2)
- SLC7A7 (solute carrier family 7 member 7)
- ATP1A3 (ATPase Na+/K+ transporting subunit alpha 3)
- NR3C2 (nuclear receptor subfamily 3 group C member 2)
- CLCNKA (chloride voltage-gated channel Ka)
- SLC7A6 (solute carrier family 7 member 6)
- SLC7A9 (solute carrier family 7 member 9)
- SCNN1G (sodium channel epithelial 1 subunit gamma)
- ATP1B4 (ATPase Na+/K+ transporting family member beta 4)
- AQP1 (aquaporin 1 (Colton blood group))
- SLC3A1 (solute carrier family 3 member 1)
- SCNN1A (sodium channel epithelial 1 subunit alpha)
- SLC12A3 (solute carrier family 12 member 3)
- SLC7A8 (solute carrier family 7 member 8)
- ATP1B2 (ATPase Na+/K+ transporting subunit beta 2)
- SLC6A20 (solute carrier family 6 member 20)
- AQP3 (aquaporin 3 (Gill blood group))
- AQP2 (aquaporin 2)
- ATP1A4 (ATPase Na+/K+ transporting subunit alpha 4)

Identifier: PW:0002016
Parent terms: is a furosemide drug pathway
